GO term: regulation of clathrin coat assembly
Species: Bos taurus
Database: Gene Ontology annotations
Description: Any process that modulates the frequency, rate or extent of clathrin coat assembly.
Identifier: GO:1905443
Synonyms: regulation of clathrin cage assembly
Parent terms: is a regulation of protein-containing complex assembly
Regulates: regulates clathrin coat assembly
Aspect: biological process
Evidence codes: IEA electronic annotation; ISS sequence or structural similarity

Genes annotated directly (2):
- DNAJC6 (DnaJ heat shock protein family (Hsp40) member C6): involved in, ISS
- GAK (cyclin G associated kinase): involved in, IEA
